# lymph node capsule

Organism: Mus musculus
Source: Alliance of Genome Resources curated wild-type expression
Aspect: anatomical structure

Genes expressed here (7):
- Tnc (tenascin C): (TS28, immunohistochemistry) PMID:7687262
- Adamts5 (ADAM metallopeptidase with thrombospondin type 1 motif 5): (TS28, knock-in reporter)
- Sema5a (sema domain, seven thrombospondin repeats (type 1 and type 1-like), transmembrane domain (TM) and short cytoplasmic domain, (semaphorin) 5A): (TS28, knock-in reporter)
- Lats2 (large tumor suppressor 2): (TS28, knock-in reporter)
- Fzd1 (frizzled class receptor 1): (TS28, knock-in reporter)
- Ppm1g (protein phosphatase 1G (formerly 2C), magnesium-dependent, gamma isoform): (TS28, knock-in reporter)
- Axl (AXL receptor tyrosine kinase): (TS28, knock-in reporter)

Identifier: EMAPA:35524
Parent terms: part of lymph node
